meiotic spindle pole body detached from nucleus
Schizosaccharomyces pombe, PomBase single-locus phenotype annotations

A cell phenotype in which the meiotic spindle pole body (SPB) dissociates from the nucleus. Normally the SPB is embedded in the nuclear envelope.

Identifier: FYPO:0006365
Synonyms: meiotic SPB detached from nucleus; meiotic spindle pole body dissociated from nucleus; spindle pole body detached from nucleus during meiotic cell cycle
Parent terms: is a abnormal spindle pole body morphology during meiotic cell cycle

Genes whose perturbation gives this phenotype (1):
- bqt1 (bouquet formation protein Bqt1): bqt1delta (deletion, microscopy) PMID:17632059
